# alveolar lamellar body

Organism: Sus scrofa
Source: Gene Ontology annotations
Aspect: cellular component
Evidence codes: IEA electronic annotation; ISS sequence or structural similarity

A specialized secretory organelle found in type II pneumocytes and involved in the synthesis, secretion, and reutilization of pulmonary surfactant.

Genes annotated directly (3):
- ABCA3 (ATP binding cassette subfamily A member 3): located in, IEA
- CTSH (cathepsin H): located in, ISS; IEA
- NAPSA (napsin A aspartic peptidase): located in, IEA

Further genes annotated to more specific terms (1):
TMEM63B

Identifier: GO:0097208
Parent terms: is a lamellar body
Child terms with annotated genes: alveolar lamellar body membrane (2)
